# Goldenhar syndrome

Organism: Danio rerio
Source: Alliance of Genome Resources disease annotations
Evidence codes: IEA electronic annotation

A syndrome that is characterized by incomplete development of the ear, nose, soft palate, lip, and mandible. It is associated with anomalous development of the first branchial arch and second branchial arch.

Associated genes (15):
- ptk6b (PTK6 protein tyrosine kinase 6b): implicated via orthology, IEA based on src-2 (Cel)
- fyna (FYN proto-oncogene, Src family tyrosine kinase a): implicated via orthology, IEA based on src-1 (Cel), src-2 (Cel)
- foxi2 (forkhead box I2): implicated via orthology, IEA based on Foxi3 (Mmu)
- lyn (LYN proto-oncogene, Src family tyrosine kinase): implicated via orthology, IEA based on src-1 (Cel), src-2 (Cel)
- src (SRC proto-oncogene, non-receptor tyrosine kinase): implicated via orthology, IEA based on src-1 (Cel), src-2 (Cel)
- yes1 (YES proto-oncogene 1, Src family tyrosine kinase): implicated via orthology, IEA based on src-1 (Cel)
- frk (fyn related Src family tyrosine kinase): implicated via orthology, IEA based on src-2 (Cel)
- foxi3a (forkhead box I3a): implicated via orthology, IEA based on Foxi3 (Mmu)
- fynb (FYN proto-oncogene, Src family tyrosine kinase b): implicated via orthology, IEA based on src-1 (Cel)
- zic3 (zic family member 3 heterotaxy 1 (odd-paired homolog, Drosophila)): implicated via orthology, IEA based on Zic3 (Mmu)
- yrk (Yes-related kinase): implicated via orthology, IEA based on src-2 (Cel)
- sf3b2 (splicing factor 3b, subunit 2): implicated via orthology, IEA based on SF3B2 (Hsa)
- blk (BLK proto-oncogene, Src family tyrosine kinase): implicated via orthology, IEA based on src-1 (Cel), src-2 (Cel)
- foxi3b (forkhead box I3b): implicated via orthology, IEA based on Foxi3 (Mmu)
- lck (LCK proto-oncogene, Src family tyrosine kinase): implicated via orthology, IEA based on src-1 (Cel)

Identifier: DOID:2907
Synonyms: CFM1; Craniofacial Microsomia; craniofacial microsomia 1; craniofacial microsomias; Facioauriculovertebral Dysplasia; facioauriculovertebral dysplasias
Parent terms: is a syndrome; is a Mandibulofacial Dysostosis
